Organism: Homo sapiens
Source: Enrichr library Orphanet Augmented 2021
Set type: genes associated with a disease
Resource: http://www.orphadata.org/

Genes (107):
- PREPL (prolyl endopeptidase like)
- NPAS3 (neuronal PAS domain protein 3)
- KIF1B (kinesin family member 1B)
- PURG (purine rich element binding protein G)
- ASTN1 (astrotactin 1)
- TMEM151B (transmembrane protein 151B)
- SHISA6 (shisa family member 6)
- SRGAP3 (SLIT-ROBO Rho GTPase activating protein 3)
- CACNA1B (calcium voltage-gated channel subunit alpha1 B)
- MAGI2 (membrane associated guanylate kinase, WW and PDZ domain containing 2)
- ADCYAP1R1 (ADCYAP receptor type I)
- WNK3 (WNK lysine deficient protein kinase 3)
- SCN3B (sodium voltage-gated channel beta subunit 3)
- KIF1A (kinesin family member 1A)
- CTNNA2 (catenin alpha 2)
- LRRTM3 (leucine rich repeat transmembrane neuronal 3)
- GDAP1L1 (ganglioside induced differentiation associated protein 1 like 1)
- RUFY3 (RUN and FYVE domain containing 3)
- DZIP3 (DAZ interacting zinc finger protein 3)
- PAK5 (p21 (RAC1) activated kinase 5)
- SNAP91 (synaptosome associated protein 91)
- NOVA1 (NOVA alternative splicing regulator 1)
- INTU (inturned planar cell polarity protein)
- FZD3 (frizzled class receptor 3)
- SYT4 (synaptotagmin 4)
- NBEA (neurobeachin)
- CLVS2 (clavesin 2)
- RAF1 (Raf-1 proto-oncogene, serine/threonine kinase)
- KCNC1 (potassium voltage-gated channel subfamily C member 1)
- TAOK1 (TAO kinase 1)
- PCDHGC4 (protocadherin gamma subfamily C, 4)
- GALNT17 (polypeptide N-acetylgalactosaminyltransferase 17)
- TP53BP1 (tumor protein p53 binding protein 1)
- HACE1 (HECT domain and ankyrin repeat containing E3 ubiquitin protein ligase 1)
- ADGRB3 (adhesion G protein-coupled receptor B3)
- CDR1 (cerebellar degeneration related 1)
- SLC35F1 (solute carrier family 35 member F1)
- PGAP1 (post-GPI attachment to proteins inositol deacylase 1)
- TTC3 (tetratricopeptide repeat domain 3)
- NRXN1 (neurexin 1)
- HECTD4 (HECT domain E3 ubiquitin protein ligase 4)
- TUB (TUB bipartite transcription factor)
- PTPN5 (protein tyrosine phosphatase non-receptor type 5)
- KIF5C (kinesin family member 5C)
- CSRNP3 (cysteine and serine rich nuclear protein 3)
- APC (APC regulator of Wnt signaling pathway)
- GRIA2 (glutamate ionotropic receptor AMPA type subunit 2)
- NEXMIF (neurite extension and migration factor)
- ADAM22 (ADAM metallopeptidase domain 22)
- MAPK10 (mitogen-activated protein kinase 10)
- FAT3 (FAT atypical cadherin 3)
- ROBO2 (roundabout guidance receptor 2)
- MAP2 (microtubule associated protein 2)
- GUCY1A2 (guanylate cyclase 1 soluble subunit alpha 2)
- CLASP2 (cytoplasmic linker associated protein 2)
- LRRTM2 (leucine rich repeat transmembrane neuronal 2)
- ERBB4 (erb-b2 receptor tyrosine kinase 4)
- NTRK2 (neurotrophic receptor tyrosine kinase 2)
- LSAMP (limbic system associated membrane protein)
- NTRK3 (neurotrophic receptor tyrosine kinase 3)
- GAP43 (growth associated protein 43)
- ADCY2 (adenylate cyclase 2)
- LRRC49 (leucine rich repeat containing 49)
- KRAS (KRas proto-oncogene, GTPase)
- FGFR1 (fibroblast growth factor receptor 1)
- ARHGEF9 (Cdc42 guanine nucleotide exchange factor 9)
- MEGF10 (multiple EGF like domains 10)
- PCDH19 (protocadherin 19)
- DPYSL5 (dihydropyrimidinase like 5)
- KIDINS220 (kinase D interacting substrate 220)
- ASXL3 (ASXL transcriptional regulator 3)
- USP46 (ubiquitin specific peptidase 46)
- CDON (cell adhesion associated, oncogene regulated)
- PPFIA2 (PPFI scaffold protein A2)
- DCLK1 (doublecortin like kinase 1)
- ATRNL1 (attractin like 1)
- CNTN2 (contactin 2)
- AKAP6 (A-kinase anchoring protein 6)
- TMEM178B (transmembrane protein 178B)
- KIAA1549 (KIAA1549)
- CLASP1 (cytoplasmic linker associated protein 1)
- NFASC (neurofascin)
- STMN4 (stathmin 4)
- NCAN (neurocan)
- PTPRZ1 (protein tyrosine phosphatase receptor type Z1)
- GRIA1 (glutamate ionotropic receptor AMPA type subunit 1)
- DLG2 (discs large MAGUK scaffold protein 2)
- AMER2 (APC membrane recruitment protein 2)
- ABI2 (abl interactor 2)
- DCX (doublecortin)
- KIF3A (kinesin family member 3A)
- RGMA (repulsive guidance molecule BMP co-receptor a)
- TRPM3 (transient receptor potential cation channel subfamily M member 3)
- PAK3 (p21 (RAC1) activated kinase 3)
- GRIA4 (glutamate ionotropic receptor AMPA type subunit 4)
- NF1 (neurofibromin 1)
- SEPTIN3 (septin 3)
- UBN2 (ubinuclein 2)
- TTBK2 (tau tubulin kinase 2)
- ANK2 (ankyrin 2)
- BRAF (B-Raf proto-oncogene, serine/threonine kinase)
- PTBP2 (polypyrimidine tract binding protein 2)
- MAPK4 (mitogen-activated protein kinase 4)
- GPM6B (glycoprotein M6B)
- ADGRL3 (adhesion G protein-coupled receptor L3)
- TNKS (tankyrase)
- TMEM132B (transmembrane protein 132B)

Gene list: Pilomyxoid astrocytoma ORPHA:251615
